Lung V2 (HLCA)-ann Finest level-Smooth Muscle
Homo sapiens, Enrichr library Azimuth 2023

Set type: marker genes of a cell type
Resource: https://azimuth.hubmapconsortium.org/

Genes (9):
- TAGLN (transgelin)
- ACTA2 (actin alpha 2, smooth muscle)
- MGP (matrix Gla protein)
- CALD1 (caldesmon 1)
- TPM2 (tropomyosin 2)
- MYL9 (myosin light chain 9)
- COXFA4L2 (cytochrome c oxidase hypoxia associated subunit FA4L2)
- IGFBP7 (insulin like growth factor binding protein 7)
- TPM1 (tropomyosin 1)
